Organism: Xenopus tropicalis
Source: Alliance of Genome Resources disease annotations
Evidence codes: IEA electronic annotation

Associated genes (1):
- myot (myotilin): implicated via orthology, IEA based on MYOT (Hsa), Myot (Mmu)

Disease: myofibrillar myopathy 3
A myofibrillar myopathy that has material basis in heterozygous mutation in the MYOT gene on chromosome 5q31.
Identifier: DOID:0080094
Synonyms: autosomal dominant limb-girdle muscular dystrophy type 1A; autosomal dominant spheroid body myopathy; LGMD1; LGMD 1A; LGMD1A; limb-girdle muscular dystrophy due to myotilin deficiency
Parent terms: is a myofibrillar myopathy; is a autosomal dominant limb-girdle muscular dystrophy
